# chondrocyte differentiation involved in endochondral bone morphogenesis

Organism: Bos taurus
Source: Gene Ontology annotations
Aspect: biological process
Evidence codes: IEA electronic annotation

The process in which a chondroblast acquires specialized structural and/or functional features of a chondrocyte that will contribute to the development of a bone. A chondrocyte is a polymorphic cell that forms cartilage.

Genes annotated directly (1):
- SOX9 (SRY-box transcription factor 9): involved in, IEA

Further genes annotated to more specific terms (4):
ANXA6 ATF2 NPPC RARG

Identifier: GO:0003413
Parent terms: is a chondrocyte differentiation; part of cartilage development involved in endochondral bone morphogenesis
Child terms with annotated genes: growth plate cartilage chondrocyte differentiation (4); chondrocyte development involved in endochondral bone morphogenesis (1)
